# ELK1 (part 2 of 4)

Organism: Homo sapiens
Source: Harmonizome dataset ENCODE Transcription Factor Targets
Set type: transcription factor
Association: target gene-transcription factor associations by binding of transcription factor near transcription start site of gene
Measurement: transcription factor DNA-binding by ChIP-seq

ELK1, member of ETS oncogene family. This gene is a member of the Ets family of transcription factors and of the ternary complex factor (TCF) subfamily. Proteins of the TCF subfamily form a ternary complex by binding to the the serum response factor and the serum response element in the promoter of the c-fos proto-oncogene. The protein encoded by this gene is a nuclear target for the ras-raf-MAPK signaling cascade. This gene produces multiple isoforms by using alternative translational start codons and by alternative splicing. Related pseudogenes have been identified on chromosomes 7 and 14. [provided by RefSeq, Mar 2012] (NCBI Entrez Gene Database, 2002)

Genes, continued:
RASAL2, AP2A1, GORASP2, NUBPL, SIPA1L3, RAB4B-EGLN2, BTBD8, LOC257396, LOC100505795, PEX11B, APEX2, TCF12, LURAP1L, SLC9A9, RNF123, GUSBP15, METTL21A, HECTD1, LIMD1, NAA10, PKP3, SLU7, FLII, FBN1, RAB9A,
LRRC26, SNAPC2, NECTIN4, ITGA2, CHD2, LRRC61, PLS1, GIGYF2, ORC4, NHLRC3, PABPC1, ANKRD13B, MTMR6, MIR639, EEIG1, GLRX5, ENSA, CORO1A, DDIT3, DPCD, KCNA2, CBL, SART1, GPLD1, DENND4A,
PLA2G15, PNPLA3, FAM8A1, MIR4767, TPI1P2, DCPS, MIR19B1, NOP10, LOC100506713, SEPTIN1, MIR132, KATNIP, MFN1, ARHGEF11, PGLS, TMEM208, EME1, LRRC46, H2BC5, PON2, CFAP119, EFNA5, STAMBP, EMP1, NFKBIL1,
COPB2, SNX27, IFT172, RPS23, IFT43, LAMP3, GARIN5A, DENND10, ATP2B4, LOC100506023, HABP4, RNPEP, ATP2A1, PLAAT4, ITGB5, MRNIP, CDC42EP1, EID2B, GDAP2, RPS6KC1, NAP1L5, SELENOK, SPNS1, DCAKD, PCM1,
IGF2BP2, CENPW, FYTTD1, ABCF3, MYL12B, PPFIBP1, TMEM272, DSCC1, LOC100506804, PRPF40A, RGS2, ABCD4, ATXN2, MCM7, MRPS22, PDIA3, RNU6ATAC, TMT1B, CCDC40, CATSPERE, CEP164, SNORA29, ATR, ARMCX6, TMEM277P,
ADCK5, FAM221B, CYTH3, FSBP, DNAJB12, DOT1L, PHF7, CD68, MIR3609, KIAA0753, P2RY12, PSMB3, PCLAF, GANC, MYO1G, PGM3, EPHA4, KLF4, PLGRKT, SPRR1B, BCLAF1, FCHSD2, ARF6, KLF7, BCAT2,
THAP5, MAP4K2, PPP2R5C, CNR1, PTGS1, CCR1, RSBN1, TMEM68, COG4, PIP4P2, CDKAL1, TBC1D31, SNORA21, FLJ36777, ANAPC7, PGAP4, GLI4, DFFA, SEMA4F, ADPGK, MOCS3, IK, MIR3180-5, TMEM191C, GSTO1,
CBR4, CENPU, NOP53, MED8, CBX3, TSPOAP1, ANP32E, MET, TFAP4, IFNGR2, GCSAM, SLC4A2, SUMO2, MORC4, TPT1, KPNA7, LOC100129316, APOL2, MYC, TERF2, SPSB1, NPPA-AS1, SYNC, BOP1, GSTM4,
PRSS12, CD69, HEG1, EPHA2, DCTN6, G2E3, F3, CES3, BPNT1, SNORA78, GFI1, RDH10, DDAH1, SLC41A1, MOB3C, PCIF1, RPS27A, PTK2B, CEMIP2, DPAGT1, PRXL2A, RPL26, EEF1A1, DHX37, C8orf76,
HDAC7, PYCR3, OLA1, RPA2, DGAT2, METTL22, AK7, JAKMIP1, LPAR2, FBXO5, TBC1D9, ARSJ, ECH1, DMAC2, GNB4, EZR, DNAJC9, KAT6A, FTSJ3, MTHFR, SH2B2, DRAP1, ACTR5, MIX23, GTF2A2,
PCNA, C19orf33, BCL2L2-PABPN1, CASTOR3P, NDUFAF4, SNORA62, SH3BGRL3, SNAI2, NT5E, NDUFS4, DPH7, MAPK7, ABHD4, B3GALT4, CATSPERG, COTL1, RTP4, BCDIN3D, SLC22A5, LIPA, AIF1L, DEPDC1B, SLC25A42, SPA17, H1-0,
MCOLN1, CALCOCO1, ANKRD6, HSPB2, INTS2, LAMP1, TMEM263, LOC727896, BTG2, CCDC116, MEX3C, CTU1, LOC648987, PISD, SSX2IP, LOC730101, DTD2, MACO1, ARFGEF2, SH3GL2, H2AC12, COPS6, EEPD1, BTBD6, BMP1,
LDB3, ACTR1B, SUPT20H, TOR1A, HNRNPF, CARS1, SNRNP40, LOC100507373, H1-10, FRAS1, SNORA37, MIEN1, PEDS1-UBE2V1, INSM2, NF2, ATP6V0B, PHKG2, C1RL, TP53BP2, B4GALT6, EDRF1, HEMK2, RPP30, NR2C1, PLEKHH3,
RND2, RPL23A, POT1, KDM1A, CSTF3, IL15RA, PKD2L2, SETDB2, EXOSC5, SENP3, MIR3913-2, CHST10, SNX13, ANKRA2, KDSR, CLTB, GBE1, AARS2, MIR4727, STAT4, ENGASE, LINC02716, ACD, TRIR, LOC90784,
PARM1, ABHD2, H2AC6, DOCK9, FLJ33534, SNX4, AP1AR, ADIPOR2, SNX19, ERLIN1, LRRC24, TP63, MOB3B, PEX14, PTRH1, H2AX, FADS1, SLC6A15, LMNB2, PTPN21, CHMP5, ELOVL7, MIR4666A, SLC26A1, GNA11,
MAIP1, FAM3A, EIF3G, MIR663A, PBX2, SERPINE1, CYB5R3, B4GALT1, TADA2B, PRP4K, PDE12, SLC9D1, CDC123, RETREG2, TET1, KLHL32, PIM2, ATP6V0E1, ARPC1B, SNX9, HERPUD1, RAB22A, SURF1, SERTAD4, ASB6,
KIAA1143, ATE1, CHD3, CAVIN3, SLC29A3, NUDCD1, CETN4P, SPG7, ASCC3, CCDC126, PAXBP1, CUL4A, RASD1, RCHY1, ABCC5, DIDO1, PDCD4, ENTPD5, NR2F1, SCO1, LATS2, SPC24, ARFGEF1, NDUFC2, EMP3,
TMEM126B, ERC1, SMCR8, THUMPD1, BCL2L1, TIGD7, ANKMY2, ANKRD34A, STAT2, LRP10, ALG10B, C18orf54, CHUK, ICMT, ERG28, RPL7L1, PPP1R3E, INTS15, NDRG1, EIF2D, CHD9, SLC26A11, SAP130, LOC256880, EPM2AIP1,
MYH10, BCR, CNOT2, ALG1, TSLIG3A, CLIC4, LOC728024, NT5C, TMEM62, MAP4K3, B3GNT7, DZIP3, NCOA7, PASK, NUAK1, CCDC180, KLF3, TPK1, LUC7L3, CAMP, TMEM245, CNPY1, PPAT, KLHL27, LAT,
C14orf119, HASPIN, LOC653486, PEX5, CHCHD7, SDCCAG8, CCDC7, PRELID3A, ENG, ADGRE2, LIAS, COX18, AKIP1, AZI2, MCTS2, HPD, RAP2A, NAMPT, NBPF15, DOCK10, DNAJC19, DDX3X, PGAP6, SAP18, CCDC66,
PRDM2, TMEM51, PAPOLA, LOC643339, NOL10, EXTL3, TIPRL, PTAR1, TMSB4X, CRCP, MAP1B, LRIG3, DIS3L, MXD4, COL19A1, HNRNPU, RPL36AL, HEATR3, ALG9, DCP2, AHCYL1, SLC9C1, HMGA1, RAD23A, MAP1LC3B,
PCK1, RNF183, MIR4645, HDGFL3, KIAA0232, IFI35, COBL, OTUD7B, PPM1F, PCDH12, LY6K, INTS6L, BACC1, ATF2, EEF1G, AHNAK, ATOSA, AGMAT, LOC100287042, ATP6V1G1, LRRC14, PHLDA3, JMJD8, STYK1, GHITM,
PRICKLE3, PTMA, LRTOMT, RTEL1-TNFRSF6B, TEX2, GABBR2, HARBI1, TNIP1, IDUA, TRAM2, PDRG1, COBLL1, ASB3, NVL, HNRNPAB, IER2, TIMM50, CARMIL2, PTPN4, SLC22A15, SPICE1, IDH2, HCG11, SLC27A1, MLEC,
CSRNP1, LOC728175, OGFOD3, LOC63930, AICDA, ADAMTS1, LOC284080, TRAPPC10, CLIP4, ECM1, SGO1, FAIM, EED, MAP2K7, CEP295, PUSL1, PRR14L, HDAC8, RDH11, SNORD2, KCNMB4, ZNRD2, SLC35G2, MTFR2, CTPS1,
FBXO30, GLIPR1L2, LINC00102, BUD31, PSMB8, LOXL3, BHLHE40, HACD2, CKAP4, MAPKAP1, SNORD42B, JPT1, ID2, KPNA1, MSL1, GBA1, NFYA, SHLD1, CLDN12, NPTN, CEPT1, LOC642236, PLEC, CLINT1, ATP5PO,
TENT5A, TGDS, RSAD1, SLFN12L, IL22RA2, EWSAT1, SLC25A24, ABTB1, C19orf44, DHDH, PCF11, STUM, RXRA, LXN, PLPP5, KHDC4, EHMT1, EIF3I, AGL, NSG2, NUDT7, RAB29, C21orf58, SPATA6, TASOR2,
HCFC1R1, ERCC6L2, SRP9, IL21R, SPAG8, CLTCL1, LINC00239, SNX1, ASIC4, KDELR1, MKKS, CPSF1, MIR4672, LTA4H, MID1IP1, RAB3GAP1, MIR3199-2, LIMS1, MARCKS, RNF114, IAH1, LRRC8B, IMP3, TFB1M, TMEM198B,
SAAL1, CHST14, POLR3E, NCOA5, CSNK1A1, HSCB, MIR1539, LINC00426, DUSP14, MIA2, BAG3, FOXL2NB, ATP1A1-AS1, DNASE1L1, SLMAP, HDAC10, ECHDC2, FNIP1, IKBKB, P4HTM, MRPS11, ABTB2, DNAJC2, IL24, TMEM64,
MGC72080, ARF3, SCYL1, HDAC1, CIAO2A, ASPHD2, TINAGL1, ACAD9, H2AC15, TBC1D10B, LATS1, BORCS7-ASMT, CDC45, DAB2, TEAD3, IQCE, INPP5A, CANX, GDPD1, MED12, ATP6AP2, CPNE9, CDK11A, IGHMBP2, TOLLIP,
ANKRD13C-DT, CARD8-AS1, TOR1B, CDKL3, EPC2, LOC100499484, C15orf61, KCNRG, EPHX1, HSP90AB1, NR4A1, LPA, LRRC71, DDX6, RAI14, CPQ, ABHD1, RHEX, BCAS4, SYT5, RMDN3, MSRB3, SMYD2, DKK1, OCSTAMP,
TCAIM, ACTR8, NEK4, MALT1, LYSMD1, LOC400958, PODNL1, ANKIB1, RBMX, EXOC1, SDR42E1, TRAPPC9, TPTEP1, STT3A, THAP4, NOA1, ITPK1-AS1, SLC25A21, PGM2L1, MIR4462, SERPINH1, ATRX, MRPL12, PLPBP, ODC1,
GRB10, CMTM6, TRADD, NTPCR, KCNMB1, IMPA2, ANKRD29, TBC1D8, TEDC1, TENT5C, GNPAT, MAPK1IP1L, PACS2, E2F5, DMAC2L, EXOG, MRPL30, IRF8, ING1, ISG20, NFIC, CSK, LYPD3, MGST2, LAMA5,
DNAH2, NDUFAF1, PROCA1, MRPL9, ZBED11, RNF43, NTAN1, ITCH, CRIPT, LOC100507217, KCNT1, GLA, RPS6, EIF3H, CLCN2, SHPK, LEF1, LUC7L, SMAD3, FAM110A, RPS8, NSMCE2, PANK2, RNPEPL1, MSN,
FOXK2, HSDL2, CHSY1, FMO5, CRYBG1, MYO15A, PIR, ALKBH7, PLEKHO2, NADSYN1, HEPH, KRT8, LOC100506469, ASNSD1, CENPS, TGFBR2, SNRPD1, SLC26A6, NEK1, H2AC7, NUS1, SLC7A6OS, HELLS, TMEM9, SNHG4,
PSMA1, MTMR1, KIAA1958, ENTPD3-AS1, FBXO6, CLN6, GH1, COX7C, PRR18, CCDC124, CCDC174, NOL6, DBNL, GLCE, CPA4, TMEM237, HACE1, FTO, STK35, NQO1, PDLIM1, KDM8, TOP2A, CCNB1, CHST3,
GALNT11, STK38L, RTN4IP1, FKBP2, TMEM216, ALDH1A2, SLC17A7, MIR3684, LINC01621, COG2, JUP, IGSF22, DDX39A, RAB39B, POM121L2, ABI2, IFT74, AGO2, TMEM183BP, C1orf174, SDHA, HSF2BP, RBM23, LIG4, PACS1,
ADGRL1, SMIM7, CEP55, CCDC28B, MOB4, PUS1, RAB5IF, ADAMTS14, FASTKD5, CYP1A1, MIR193A, FBXO33, FERMT3, TMBIM4, PTPN23, HIGD2A, CD164, DUSP1, DNAJC5, SMG1, SOD3, EIF4E, PPT1, STX10, ACER2,
KBTBD6, SNX30, HSD3B7, AAR2, ACBD3, SNHG3, MFN2, KDM4B, STK17B, RSRC1, DUSP18, SIK3, SLC18B1, RBM10, DDX17, ACVR2A, SYNRG, ANAPC5, MCIDAS, TOMM70, CEP20, EOGT, TRAF3IP3, EFCAB14, FADS2,
SETD1B, MDM2, CFAP276, TMEM131, SREK1, LINC00240, MIR3687-1, CACNA1E, NANS, ENHO, P2RY10, FAAP24, ITFG2, LIMK1, JMJD7-PLA2G4B, RDX, ABI1, DYNLL1, NEK9, TRAPPC5, PCOLCE, HIF1A-AS2, EIF2B2, BNIP1, NFASC,
NRG2, LOC283922, PGBD4, SLC35A3, ITGB4, SNUPN, DEPP1, NSA2, SMARCA2, TPBG, ALKBH5, LHPP, PDCD2L, RFWD3, PUS3, GAL3ST4, CLBA1, DTNB, PRKDC, DGKQ, OXR1, SQLE, METTL2A, LINC00309, IFI44,
PPP1R2, CTBP2, ARHGEF10L, DEPDC4, DYNC2H1, MND1, DYNC1H1, ASIC1, POGLUT1, PPP2R5B, ARHGEF6, ACTN4, POP4, OXLD1, RBBP8, CCNE1, FAM167B, FBLN1, TMEM63A, MIR942, PRR13, PRECSIT, TFRC, STRN, NANP,
LRP12, PDK1, TMPPE, GGA1, RHNO1, COA7, C19orf25, CWC22, MSRB1, CISH, S100A1, FBXL19, RNASEH2C, AKAP9, MRTFA, MCM5, BUB1, LAP3, SKA1, ROGDI, FBLN5, RPS3A, SEL1L, AVPI1, NOP14,
NME1, FLJ21408, PES1, CPEB1, PTER, PPP1R14B, PIGQ, ATG14, FAM216A, CAPZB, PEX19, OTUD5, MRPL49, NOL12, CALHM4, DDX27, PUS7, CCDC136, SLC22A4, IFI16, CARD8, CWC25, AIP, SLC35E1, MMD,
PARPBP, ELP4, NDUFB2, TAOK3, TPGS2, DROSHA, SAC3D1, SCG5, ITGA1, LYRM9, DNAJC27-AS1, ACYP2, NR2F6, SMAD4, IFIT5, SNORD64, NIPSNAP3B, TCP11L2, NASP, CLK1, ABCA11P, RBMS3, TLE5, MED23, DCTN4,
SPRED1, DUSP19, LPIN3, DPM3, TGOLN2, DPP9, CCT2, AHSG, SH3TC2, HSPA14, CEP57, SERPINB6, COA8, NAGK, RPS6KA1, B4GALT5, RALA, PSKH1, HSPBP1, HUWE1, GABPB1, RALGAPB, PLCB2, BMS1P4, GUCD1,
AK2, SNX24, STK33, PPFIBP2, PCYOX1L, STKLD1, HSDL1, MAFB, SNORD76, FNTA, RIBC1, MTSS2, MAT2A, TBC1D23, PHKB, ITFG1, DHRSX, TNFRSF18, GNAI3, PLP2, PPIL3, RBM43, CHMP3, FOXJ3, CHEK1,
ATP5IF1, NEK8, CDC23, LRPPRC, CROT, PER1, FASN, CACNA2D4, EPRS1, BMAL2, B3GALT6, SLC2A4RG, SPIN4, LFNG, HFM1, PCNP, ANKRD18B, DPP8, SLC36A1, ERAP1, EPB41L4A, LYAR, KLF1, GTF2I, PEX39,
FBXO9, SND1, SNORA81, N4BP1, FAM114A2, PAAF1, KIF24, LYL1, FANCF, STRIP2, PDE7A, KCTD6, BBS7, TNKS, MIR4687, TICAM1, NUTF2, LOC439994, KCNH2, PRMT7, SH2D4B, SBDS, LEMD2, RPS6KA3, SDC4,
SNORD88A, DLX4, CPNE3, CBR3, PBXIP1, LTN1, NAGA, ALKBH2, RPS14, SSBP3, SNORA3A, SLC25A28, RPS15A, LACC1, ANTXR2, LRSAM1, MYH9, APOC4, NICOL1, RAB8B, MEN1, STMN3, EVI5L, FOSL2, SYCE2,
CAMKMT, RASL11A, NHS, CUL9, HSPE1, SERPINA1, RHEBL1, CPSF2, SVIL, TMCO6, CCZ1B, FOXD2, SMARCC2, DCTN1, RAB8A, CDCA5, LOC100128076, SPIDR, EXOC2, MAGEA10, LOC100288181, TMEM185A, BCL2, FANCD2, GBA1LP,
TMEM86A, FDX1, RCOR2, CA1, FAM120AOS, PTGR1, FPGS, DCP1B, CEP89, MEF2A, MMAA, IFRD1, TBCC, DPP7, GSE1, PRIMPOL, STOM, CYB5D2, DMPK, MTHFD2, PCID2, NET1, DDX55, RNF141, MTR,
RAB38, CD19, SINHCAF, CCDC14, ERV3-1, MCFD2, MIR591, HSPA4, AGAP2, MANSC1, NCKAP5L, BORCS8, CHORDC1, HP1BP3, DICER1-AS1, TMEM37, SNRNP70, NEU1, GALNT10, PFDN4, SPTLC1, SETD9, FBXO25, KANK1, EEA1,
GPRC5A, N4BP2L1, LCMT1, C5AR1, RLIM, IFNGR1, SCAF11, CXADR, PIKFYVE, RANBP3, SNRPD2, TMEM217, RANBP6, CCDC9B, SPPL2B, TMEM60, ATP6V0CP3, LOC100128398, DENND6A, ALG5, TIMM17B, NPAS4, GOLPH3L, RAB4A, PPIEL,
FAM162A, FOSL1, LYSMD3, FAM218A, HIP1, PGAP2, C2CD2L, SFMBT1, PTP4A2, DUS3L, HSD17B1, NLRP6, SMARCA1, FZD3, FUBP3, TMEM179B, DOCK8-AS1, FLVCR1-DT, TGFB3, HMGCS1, CENPQ, TMEM120B, RAB30, FIRRM, CEP250,
PKN3, GMEB1, OTX1, CCNA2, ADSL, NCAPG, FBXL9P, PPP4R1, NRDE2, ASGR1, POU2F3, CCDC78, ARMCX5, DAPK1, RNFT1, CDC5L, ALDH4A1, LRRC8A, BLOC1S3, MPHOSPH8, GCC2, KATNBL1, NSFL1C, TERF1, THEMIS2,
MRPS14, PPAN-P2RY11, ANKAR, PMF1, CTCF, COX16, NR1H3, TMED7-TICAM2, DLL4, MAMDC4, B4GALNT1, SLC38A9, EHD2, SPATA4, PSMB2, RABEPK, PTPRN, TMEM106A, SPTSSA, LOC100289361, MED7, EXOC7, FUZ, MYD88, DNAH3,
PFAS, RGP1, METTL25B, MIS12, A4GALT, GABRB1, FANCE, ACAA2, SNORD26, LMAN2, KDELR3, CXCR3, CMSS1, AFG3L2, DBI, GSTT1, H2BC8, ACSL1, H3C1, NRROS, ANAPC2, SP2, GALK2, FSCN1, CSTF2T,
LINC02870, H1-9P, GRK5, DELE1, KCTD3, CHAF1B, ANO5, LOC284023, OSBPL6, PRKACB, KHDRBS1, SAP30BP, ABCE1, IL17RB, HSBP1L1, EMC4, PNRC1, DMXL2, KLK4, EIF4A2, BCL2L12, ABCG1, TMEM82, FAABTP, TM6SF1,
APBB2, RPS12, BCL7A, PROCR, SLC25A12, TMEM203, RALB, RNF24, DNMBP, SOWAHC, KRAS, CKAP2, MKRN1, FZD10, RP2, SPRY2, DCAF15, SMAP1, INPPL1, SPRY3, TIMM10B, DIXDC1, IFIT1, ICAM1, LAMB1,
PANX1, ITPKB, RBM27, KLF10, APRT, SYNJ2BP-COX16, ANKHD1-EIF4EBP3, MLLT10P1, RIC8A, TMCC1, MYRF-AS1, MED14, SH2D3A, ERO1B, SNORD51, DSN1, MIR4674, COL4A5, SPTY2D1, GPR3, CHD4, RPL35, PDE4A, ATP8B3, PDHA1,
CEP70, CTBS, TMEM115, PPP1R9A, ANKRD37, OBSL1, SLC25A3, DHX40, ATF3, RAD54L, GTF3C4, COL4A4, SIN3B, ODR4, LHFPL5, RNF11, PRCP, SIRT6, CENPB, PHF20L1, PPP4R1L, CLDN1, MIRLET7I, MINPP1, KIDINS220,
E2F4, SACK1B, LMBRD1, TAB3, NLE1, DOCK6, NPHP1, SNORD50A, CXXC5, MTHFS, EOLA2, FOCAD, ATXN3, GPATCH2L, METTL13, AFF3, ENTPD6, MT2A, LOC285074, BAG5, RIPK2, MED20, SYNJ2, FGF2, SRSF10,
CNTFR, GAN, AKR1E2, TMEM145, ABCB4, DDX11, ALDH3A2, MESP1, SEC11C, SNORD45A, ATXN2L, MIR4500HG, RBSN, PRPF39, C9orf85, SLC18A1, GTF2E1, PFDN2, FOS, MIR3148, ERCC8, MIR3202-1, GPX1, LINS1, SLC25A53,
LOC440028, ARRDC4, FAN1, KCNAB2, SNORD42A, FOXN2, SDHAP3, ANKRD28, CD83, ADAP1, DPF2, SECTM1, PPP1R9B, NSMCE4A, HSPA8, EOMES, SLC8A2, DEF6, PAF1, ABR, PKHD1, RNASEK-C17orf49, TMTC3, MAD2L1, FAM110C,
LMAN1, GPR20, ANO10, SPINDOC, JAG1, TBX18, MNAT1, ERICH1, EIF1, CNOT6L, CYP1B1, GSK3A, RBM33, SPTLC2, HIGD2B, OGA, HSPA2, COMMD2, FIGNL1, DDB1, STX6, GPX3, LAPTM4A, POLR1C, ATAD3B,
TM9SF2, HRCT1, CDC27, PARP10, HBEGF, SETDB1, DEDD2, MAP3K9, JPT2, ARHGEF12, LOC283335, ARPC5, STX16-NPEPL1, SNORA70, IER5, NMI, GPCPD1, STARD3NL, MRFAP1, DMXL1, MEMO1, MCUB, TP53I13, MOAP1, PBK,
GRPEL2, INSIG1, SNORD15B, STXBP3, CENPT, MYEF2, PPP5C, GRK2, LRRC42, SCFD2, MIR4426, GPR15, SPATA17, CS, DYNC1I2, HMGN5, PPARA, NIBAN2, ACBD6, BCAP31, MRS2, USF3, PIR-FIGF, DNAAF5, CEBPA,
RMND1, SGF29, PEX16, MRGPRG, NMT1, TIMM29, KTN1-AS1, LOC100506746, PCNX4, SF3B4, MPV17L2, SDAD1, LRRC8E, INTS1, GGNBP2, DUSP16, DDX50, ELP2, GSN, RHBDD1, CFL1P1, RNF208, CIDEB, CNOT3, SLC35D1,
ATP5F1E, RHOA, PSMG1, FLYWCH1, TRAF7, CAMK1, GALR2, MIF4GD, RAD54B, PSMA6, ELMOD2, BBC3, PTGDS, NPLOC4, FN3K, SMIM20, LOC100129917, CLK4, DLGAP1, SPI1, NOLC1, ARL8B, SLC48A1, SLC25A36, ALKBH6,
HENMT1, JMJD1C, RELB, ARHGAP5, SPRTN, C1orf52, CDC37, TCEA1, PCDHGC3, RFK, NFE2L3, CDK2AP1, COQ9, METAP1, ASH2L, TJP1, AGAP3, GPAA1, PCBP2, NCR3LG1, FOXE1, LSM14B, LEPROTL1, MGA, TMX1,
EDF1, DOLK, NDUFB8, KLHL11, DSE, PLEKHA2, OR4D5, PIGX, COX6A1, RBM45, KCTD15, SLC15A4, MIR611, LOC286190, C1GALT1, RCL1, MXI1, RHBDL2, HAUS8, CARD19, DPP3, SPSB2, MB21D2, DNMT1, PRPF8,
MON2, MIR3188, ADAMTS3, NABP2, FSTL3, ESPNP, ARHGAP21, RPF1, AP1S3, ECI1, HGS, EDC3, EML5, QPCTL, ASMT, PRKAB1, PPIL4, TIFA, KLRC2, CCDC169, RAB11FIP5, LPCAT4, THAP7-AS1, DCBLD2, DSG2,
THAP11, CFAP53, TMED1, STARD5, DAP, SP140, COPS8, SRD5A1, STIM1, CFL1, CEBPE, CAPN2, DPH5, GATB, DACT3, RNASE6, HMGXB3, MIR3184, LPP, DHCR7, SRP72, KCTD13, SNORD65, ST6GALNAC4, HES3,
ST20-MTHFS, ARPC3, MTRES1, MIR548C, MRPL1, CARMIL3, PRRG2, CDC42EP3, FGF11, SLC66A1, HTR7P1, PHF8, SMIM3, CALCRL, EFCAB12, PHKA1, ATG4B, PAIP2B, ST6GALNAC2, TCTN3, COPS5, SRCAP, MIR4785, EPM2A, CSNK1D,
SDHAP1, TMEM167B, MIR3649, CEP120, RFESD, IL10, ISL2, ARIH1, PSMD8, SMG7, OPRL1, DBNDD2, ARMC1, SEPHS1, ATRAID, OIP5-AS1, GADD45GIP1, NNT, SLC39A11, CDKL1, LOC728743, CLSTN1, LOC100288842, C2orf76, RBBP5,
ARRDC1-AS1, NUP43, MLX, CBLB, GTPBP2, OR52A5, CAPS2, ANKFY1, PAGR1, C2CD2, FRAT2, ABHD14A-ACY1, LOC100130691, NDUFAF5, DUSP28, LACTB, MAST3, SNORA5C, RIPK4, SLFN13, PPA1, MTOR, DNPEP, LTO1, DDX59,
ACTN1, CD74, MRPS6, RAB1B, PRKAG2, PIEZO1, LZTS2, SOST, LYRM1, NECAP1, TPRN, DHCR24, NXPE3, DTWD2, NPPC, MOB2, PRR20B, RUSF1, MAL2, SOHLH1, GAA, SEC23IP, FMR1, SUV39H1, FBXL3,
TCEANC, NXT2, MESP2, CA5B, IFT81, EFCAB7, ATF5, FEM1C, HNRNPA1, METTL25, MSH2, CCM2, CDIN1, ARMC5, APOC4-APOC2, HNRNPA1P10, RPLP0, RBBP6, PLOD3, PRDM4, SUFU, ACTN3, DNAJB11, LOC339874, PHF2,
RAB5B, FADS3, TMC7, POLE4, LINC00265, RPL14, KIF18A, GPR153, ARHGAP15, MMACHC, MFF, MIR26A2, MIR564, STXBP2, AFAP1L1, TNFRSF11B, EPB41, GALNT7, RPS19BP1, DECR2, NCAPD3, HOXC10, EXOSC9, QSOX2, RFX5,
LCP2, ATG12, MAGED2, CXCL3, KIF3B, C11orf65, STK32C, HOXD9, ETV3, GAD1, SDF2L1, RFC2, MIR4663, M6PR, LOC554206, RPL38, POLM, SFXN3, NBAS, AKIRIN1, SCRT2, SCAF1, IFT20, LRBA, ELAPOR1,
BICDL1, NLK, RASSF9, ANGPTL7, ACAT1, NDUFA2, KLHL5, EDARADD, CDKN2AIP, SLFN5, MROH6, SPATS2L, ARAF, RNF130, PSMD14, CUEDC2, NEDD1, TMEM177, E2F3, MSTO1, ATP1B1, PPP3CA, LOC100506368, CAMKK2, MIR1253,
NDUFA6, SHC1, SPATA24, LOC440700, H2BC9, SYNM, GPS1, GID4, MIR212, RSL1D1, GRB7, MAP7D1, LOXL4, TMEM231, TMEM255A, HMGXB4, TANGO6, ARAP1, SNORA61, ACACA, TARDBP, COQ8B, KTN1, CEP44, BMP8B,
SYF2, TAGLN2, DIP2B, KIF2A, SPCS2, MYO9A, RASSF5, MRPL54, DHODH, TLR6, BAP1, MFSD12, AMIGO3, NHLRC4, PABPC4, RSBN1L, NDUFB1, NDUFB4, RPL3, CCDC28A, FKBP1A-SDCBP2, SHISA8, RAB11A, RB1CC1, INTS4,
IL6ST, OSBP, LCA5L, NAPB, HOXA1, SLK, EGOT, NUSAP1, TAFAZZIN, ME2, SEMA6B, DPY19L2P3, NHEJ1, BICD1, NEK7, MYL5, RPS20, CSRP1, CCNO, BCL6B, TFDP1, BSCL2, INHA, TPMT, FOXC1,
CALHM3, ATG4D, COMMD4, GUCA1B, RNF216, CSF3R, HMGB1, MIF, MAP3K13, CDC42EP2, FAM89B, UQCC4, TRAPPC4, PTBP3, DCXR, OS9, HYKK, PTCD1, SNRPA1, POP7, RNF25, CFLAR, C1QTNF6, KRIT1, HEBP2,
CDK12, GPC5, ATOH7, GLTP, CAGE1, CSF2RA, BACE1, HDDC3, MLH1, NCK2, DGLUCY, GAREM1, MIR663B, TMEM51-AS1, EGFL7, PRKAR2B, MTMR9LP, B3GNT4, KLF6, GIPR, COPG1, HEXA, RAD21L1, LRRC55, KDM3B,
FEN1, SBNO2, TBXAS1, NCOA3, CALCOCO2, FAM234B, ASB13, SPOP, MSMO1, DNAJA2, SESN1, H1-2, TMEM135, NAA40, MIS18BP1, NIN, CCDC71, HSPBAP1, PLIN2, ABCB9, FNDC8, MIR3939, BCAR1, NUBP2, TMEM127,
LTB4R2, THRB, NAGLU, PFKM, MAML1, DUSP22, ARCN1, CHURC1-FNTB, NIBAN3, TNRC6A, ALG6, NUDT4B, GNA12, PPP1R3B, MIR155HG, ACAA1, GOLGA8B, PRKAA1, MARCHF2, CAP1, IFT27, SEC63, PPP1R15B, CPD, CDK18,
EMSY, MAOA, LOC100505478, CARD9, SLF2, LOC730668, HOXB7, ACTR6, SEC14L5, MRPL11, TMEM17, CEP85L, MIR1204, MSRA, MIR3193, CHAC2, SLC66A3, CD58, RPL4, NTN4, TIMP1, ASAH2B, GPAT3, DBT, ANXA11,
TMEM266, CEP135, RARRES1, CFAP97D1, MICOS13, IMPDH1, STARD4, SRA1, PNKD, TRAK2, TMEM158, TRAM1, CD274, HDGFL2, OPN5, APOLD1, GIMAP2, ANAPC16, GPR180, FNTB, KIF1B, RPS6KA4, RAD9B, MAP3K11, MAX,
DGUOK, ANKRD50, PA2G4P4, MUM1, BST2, H2AC21, SEZ6L2, COL9A2, MIR3960, TPM2, RHOT2, BIN2, CHRM1, BTG1, IKBKE, LOC399815, HSPA13, NETO2, FNBP1L, MYO18A, PDHB, MYH7B, DRC8, POLR2G, HDDC2,
HTRA2, GNPNAT1, JUNB, PPM1H, RNF122, AMDHD1, NFKBIE, METTL5, SLC25A35, IDNK, MPC1, PPP1R12C, DHX29, AXIN1, NPR2, WASHC5, RAD50, EGLN2, CXCL2, PLAG1, CDC25A, LNPK, EHD1, CUL2, CNTLN,
CCNF, EIF3K, MIR1181, BCL2L2, RETSAT, AZIN2, SLC31A1, NEIL3, FBXO46, SLC39A3, ATP6AP1, FOXH1, PDS5A, PQBP1, SACK1D, ONECUT2, BRPF3, BIRC5, SENP6, FAS, MUC1, DYNLT1, MIR4519, STX12, CHD6,
FABP5P3, ACADSB, SLC71A2, LOC100131564, FAM161A, RARS2, NNMT, EIF4G1, VPS35L, SERPINB8, ITGB3, PLA1A, THBS1, CSNK1G1, MRPS5, CASP7, GPBP1L1, RPL17, MRPL36, DLGAP5, CTNNBL1, SFXN1, SRP68, MGAT4B, RIPOR3,
TRIB1, PMS2P3, PARP4, H2AC11, CFAP97, FAM219B, UTP25, MAN1B1, SCLY, NEAT1, HIF1A, FOXK1, APMAP, ARL6IP1, EXT1, ARHGAP27, MIR3610, MUC2, MIR22, CHMP6, TESC, MRPS15, CKS1B, SMARCAL1, PLXDC1,
PRRC1, LOC100130987, HPDL, ALKBH1, RALGAPA2, PPDPF, RGS7BP, ANKRD35, SLC29A1, NARS1, RPTOR, SH2D5, EDN2, RRM2, SNAI3, IKBKG, SERF2, FAM53A, PLCXD2, OST4, SMOC1, EVA1C, IRX5, CLEC11A, LOC100130451,
TBC1D7, TEDC2, STK38, TOR1AIP2, COL12A1, CD48, HCG18, DDX19B, MIR155, C2orf42, ASB16-AS1, DMAC1, PDSS1, OSTC, BLVRB, ASCC2, KIAA1191, GSTCD, DUSP15, PLD3, LZTFL1, KLF9, ITM2C, POLE3, SMYD4,
HDAC3, OARD1, SH3BGR, PNPLA8, NEMP1, PITPNM3, SDF2, S100A16, B4GALT3, LARS2, CHCHD4, C8orf44, FFAR1, ARHGEF1, TJP2, IREB2, NUP42, GOLGA1, GIPC1, SASS6, LLGL2, GTF2IRD2B, PAX2, ARL2, TMEM39A,
PKNOX1, SYNE2, PXK, TMA16, GGPS1, SLC71A3P, CFAP298, FBXO43, LOC100129083, ACOT13, PTPA, LOC100505918, TAF8, EPS15, CCNB2, NDUFC2-KCTD14, FBXL5, PRKRIP1, CPNE8, DLG1, PAM, MIR7-3, PDXDC1, TPH2, LOC100129046,
CD2BP2, PCNA-AS1, SEC23B, GNAT1, PFKFB3, CIRSR, EPPK1, LOC441242, ITGB8, PLN, HMOX2, ANLN, CCZ1, MSC, PARP16, SLC39A8, NPR1, PAK1, FAM120C, EAF1, BPHL, SDC1, CCT7, NMRAL2P, ATP6V1B2,
DIAPH3, TMEM186, TAS2R60, COPS2, NCR2, GLE1, LYPLA1, SPIN3, RABGAP1L, ILKAP, CNNM2, COA6, TCEAL8, ARID1A, FHIT, OLMALINC, OSR2, MPLKIP, CARMIL1, PRKCB, TRA2A, RPS27L, ABHD3, KLF8, HCLS1,
METTL18, LOC284648, EPN2, RPS10, ABCA15P, ADAM17, ATP5MJ, BTF3L4, LOC729609, SNORD4B, OCEL1, TNRC6B, IL27, DNAI7, ALDH18A1, ATF7IP, OVOL1, BUD13, IRF3, PRDX2, SEC62, BCL2A1, MAVS, LRIG1, SNX18,
CD80, NCBP3, TAF7, ATN1, NME3, RSPH1, CDA, INCENP, RBM25, ANKRD18DP, GATD3, CPPED1, MRPS27, SH3BGRL, SNX33, SAGE1, FIS1, MS4A1, MLF2, TLX3, C3orf62, SEC22B, TRAPPC6B, POLI, MC1R,
BRMS1, CDC26, MED15, CTSL, CHCHD1, STK3, ATP5F1A, SLC7A6, LINC00467, PRR14, CDC50A, PBX1, TM4SF19, PIWIL4, NAPEPLD, FAM86C1P, MIR7-3HG, DDB2, GTSE1, AP4B1, PHF12, PPP1R7, PAXBP1-AS1, SNORD35A, NEURL2,
SC5D, BLCAP, ELF4, RUVBL1, QARS, MIR4784, ASH1L, MAZ, SNORD24, SRPK1, SEC22C, SPIN1, GARRE1, C16orf95, CNN2, PLEKHJ1, EIF3J, NOL8, RICTOR, IQSEC1, SP100, PNISR, FOXL2, PAN3-AS1, RPL30,
IFT80, AHI1, TBC1D10A, KIAA1328, RAD51AP2, MTMR9, ITSN1, ANKS6, ACO2, MTCH2, OSBPL8, TMEM161B, EPG5, C8orf58, RPL22, PKD1, TMEM18, P4HA2, NUAK2, NEURL3, MAPRE1, ABCC10, SLC6A6, RAET1K, DCTN3,
SPR, PEX10, NABP1, MED11, SEC24A, FZD1, ABCA3, REXO2, GPR37L1, ORMDL1, RTKN2, HMGN4, RAPGEF1, SLC25A16, MAL, RPS6KA5, BCL10, ARL6IP4, RAP2C, ANXA2, GNAL, SERPINI1, H4C13, NDRG3, CARINH,
CRK, CD248, ACBD4, SH2D3C, MDH1, ATF6B, MTX2, TIGD1, NACC2, C22orf23, GTF2H2C_2, DYNC1LI2, FLOT2, POLR2D, COQ6, CHM, FOLR1, POLA1, PDE3B, PHTF1, CEP192, DDX42, AK4, PPP2R5E, RNLS,
PLK2, SLC8A3, DHX57, DOCK7, TBCE, STAG2, SCAMP1, RPL17-C18orf32, TBC1D19, SNAP47, FBXO8, CADPS2, LINC00482, CHCHD2, PTGER4, SNX5, PIGK, MTMR4, PLOD1, ACP2, RPL35A, HBBP1, C20orf96, SLC30A10, FBXO16

Link: http://www.ncbi.nlm.nih.gov/gene/2002
